MIER1 (Homo sapiens): relations recorded in curated interaction databases

MIER1 interacts with ADNP (BioGRID) [PMID 35831314]; AGER (IntAct) [PMID 32814053]; APP (BioGRID) [PMID 21832049]; ARID4A (BioGRID) [PMID 35831314]; ARID5B (BioGRID) [PMID 33961781]; C16orf87 (IntAct/BioGRID) [PMID 28514442, 33961781]; CAVIN2 (BioGRID) [PMID 35831314]; CC2D1A (BioGRID) [PMID 35831314]; CCND1 (BioGRID) [PMID 35831314]; CDY2A (BioGRID) [PMID 33961781]; CDY2B (BioGRID) [PMID 33961781]; CDYL (IntAct/BioGRID) [PMID 21258344, 28514442, 33961781]; CENPU (IntAct/BioGRID) [PMID 26496610]; CREBBP (BioGRID) [PMID 18721470]; CSNK1E (IntAct/BioGRID) [PMID 26496610]; CTCF (BioGRID) [PMID 35831314]; CYBRD1 (IntAct/BioGRID) [PMID 28514442, 33961781]; DNAJA1 (BioGRID) [PMID 35831314]; DOK4 (IntAct/BioGRID) [PMID 26186194, 28514442]; DR1 (BioGRID) [PMID 33961781]; EGFR (BioGRID) [PMID 28065597]; EHMT2 (IntAct/BioGRID) [PMID 18451879, 21258344]; ELAVL1 (BioGRID) [PMID 19322201]; EP300 (BioGRID) [PMID 33742100]; EZR (IntAct) [PMID 32814053].
MIER1 interacts with FAM170A (IntAct/BioGRID) [PMID 26186194, 28514442, 33961781]; FAN1 (IntAct/BioGRID) [PMID 26496610]; FKBP15 (BioGRID) [PMID 35831314]; FOXF2 (BioGRID) [PMID 33961781]; GNL1 (BioGRID) [PMID 35831314]; GON4L (BioGRID) [PMID 24981860]; H2AC11 (BioGRID) [PMID 33961781]; H2AC13 (BioGRID) [PMID 33961781]; H2AC15 (BioGRID) [PMID 33961781]; H2AC16 (BioGRID) [PMID 33961781]; H2AC17 (BioGRID) [PMID 33961781]; H2AC18 (BioGRID) [PMID 33961781]; H2AC19 (BioGRID) [PMID 33961781]; H2AC20 (BioGRID) [PMID 33961781]; H2AC4 (BioGRID) [PMID 33961781]; H2AC8 (BioGRID) [PMID 33961781]; H2AJ (BioGRID) [PMID 33961781]; H2AX (IntAct/BioGRID) [PMID 24981860, 28514442, 33961781]; H2AZ1 (BioGRID) [PMID 28242625, 33961781, 35271311]; H2BC1 (IntAct/BioGRID) [PMID 26186194, 28514442, 33961781]; H2BC10 (IntAct/BioGRID) [PMID 25281560, 33961781]; H2BC12L (IntAct/BioGRID) [PMID 30021884]; H2BC26 (BioGRID) [PMID 33961781]; H2BC4 (IntAct/BioGRID) [PMID 25281560, 33961781]; H2BC6 (IntAct/BioGRID) [PMID 25281560, 33961781].
MIER1 interacts with H2BC7 (IntAct/BioGRID) [PMID 25281560, 33961781]; H2BC8 (IntAct/BioGRID) [PMID 25281560, 33961781]; H3-4 (BioGRID) [PMID 20850016]; H3C1 (BioGRID) [PMID 36089195]; H3C10 (BioGRID) [PMID 36089195]; H3C11 (BioGRID) [PMID 36089195]; H3C12 (BioGRID) [PMID 36089195]; H3C2 (BioGRID) [PMID 36089195]; H3C3 (BioGRID) [PMID 36089195]; H3C4 (BioGRID) [PMID 36089195]; H3C6 (BioGRID) [PMID 36089195]; H3C7 (BioGRID) [PMID 36089195]; H3C8 (BioGRID) [PMID 36089195]; H4C1 (BioGRID) [PMID 30804502]; H4C11 (BioGRID) [PMID 30804502]; H4C12 (BioGRID) [PMID 30804502]; H4C13 (BioGRID) [PMID 30804502]; H4C14 (BioGRID) [PMID 30804502]; H4C15 (BioGRID) [PMID 30804502]; H4C16 (BioGRID) [PMID 30804502]; H4C2 (BioGRID) [PMID 30804502]; H4C3 (BioGRID) [PMID 30804502]; H4C4 (BioGRID) [PMID 30804502]; H4C5 (BioGRID) [PMID 30804502]; H4C6 (BioGRID) [PMID 30804502].
MIER1 interacts with H4C8 (BioGRID) [PMID 30804502]; H4C9 (BioGRID) [PMID 30804502]; HDAC1 (IntAct/BioGRID/HPRD) [PMID 12482978, 18451879, 21258344, 23752268, 26496610, 28514442 and 2 more]; HDAC2 (IntAct/BioGRID) [PMID 18451879, 21258344, 23752268, 30737378, 35271311]; HDGF (BioGRID) [PMID 35831314]; HMG20A (BioGRID) [PMID 24981860]; LIG1 (BioGRID) [PMID 33097091]; MAD2L1 (BioGRID) [PMID 33961781]; MAP1B (BioGRID) [PMID 35831314]; MAPRE1 (IntAct) [PMID 26496610]; MRPL39 (BioGRID) [PMID 24981860]; NCOR1 (BioGRID) [PMID 35831314]; NCOR2 (BioGRID) [PMID 35831314]; NRAS (BioGRID) [PMID 30639242]; PHF14 (BioGRID) [PMID 24981860]; PKN1 (IntAct) [PMID 32814053]; POLR2A (IntAct) [PMID 32814053]; PPM1G (BioGRID) [PMID 24981860]; PSMD3 (BioGRID) [PMID 35831314]; RAD21 (IntAct/BioGRID) [PMID 26496610]; RB1 (IntAct) [PMID 34591642]; RCOR1 (BioGRID) [PMID 35831314]; RNPS1 (BioGRID) [PMID 24981860]; SAP30 (BioGRID) [PMID 35831314]; SMAD4 (BioGRID) [PMID 33961781].
MIER1 interacts with SOX17 (IntAct/BioGRID) [PMID 35140242]; SOX2 (IntAct/BioGRID) [PMID 23667531, 35140242]; SP1 (BioGRID/HPRD) [PMID 15117948, 35831314]; SPEN (BioGRID) [PMID 35831314]; SYT2 (BioGRID) [PMID 33961781]; TARDBP (IntAct) [PMID 32814053]; TBL1XR1 (BioGRID) [PMID 35831314]; TMEM171 (IntAct/BioGRID) [PMID 25416956]; TUBB1 (BioGRID) [PMID 22939629]; U2AF2 (BioGRID) [PMID 35831314]; UQCRC1 (IntAct) [PMID 32814053]; WIZ (IntAct/BioGRID) [PMID 26496610]; ZBTB38 (BioGRID) [PMID 29490077].